# CELA1

Organism: Homo sapiens
Source: Harmonizome dataset Pathway Commons Protein-Protein Interactions
Set type: interacting protein
Association: protein-protein associations from low-throughput or high-throughput protein-protein interaction data
Measurement: association by data aggregation

chymotrypsin-like elastase family, member 1. Elastases form a subfamily of serine proteases that hydrolyze many proteins in addition to elastin. Humans have six elastase genes which encode the structurally similar proteins elastase 1, 2, 2A, 2B, 3A, and 3B. Unlike other elastases, pancreatic elastase 1 is not expressed in the pancreas. To date, elastase 1 expression has only been detected in skin keratinocytes. Clinical literature that describes human elastase 1 activity in the pancreas or fecal material is actually referring to chymotrypsin-like elastase family, member 3B. [provided by RefSeq, May 2009] (NCBI Entrez Gene Database, 1990)

Genes (6):
A2M, CSN2, LPA, PI3, SERPINA1, SERPINA3

Link: http://www.ncbi.nlm.nih.gov/gene/1990
